Relations of Homo sapiens AAK1 in curated interaction databases, through Pathway Commons

AAK1 interacts with ACLY (IntAct/BioGRID) [PMID 32707033]; ACOT9 (IntAct/BioGRID) [PMID 32707033]; ACTB (IntAct/BioGRID) [PMID 26496610]; AHCY (IntAct) [PMID 28877994]; ANLN (IntAct/BioGRID) [PMID 26496610]; AP1B1 (BioGRID) [PMID 33961781, 36736316]; AP2A1 (IntAct/BioGRID) [PMID 25852190, 36736316]; AP2A2 (BioGRID) [PMID 36736316]; AP2B1 (IntAct/BioGRID) [PMID 25852190, 33961781, 34079125, 35271311, 36736316]; AP2M1 (IntAct/BioGRID) [PMID 19380743, 24189400, 25852190, 26186194, 28514442, 33961781 and 1 more]; AP2S1 (IntAct/BioGRID) [PMID 28514442, 33961781, 35271311, 36736316]; APP (BioGRID) [PMID 21832049]; ATP13A2 (IntAct/BioGRID) [PMID 22645275]; BAG2 (BioGRID) [PMID 33961781]; BICD1 (BioGRID) [PMID 28718761]; BICD2 (BioGRID) [PMID 28718761]; C10orf88 (BioGRID) [PMID 33961781]; CAMK4 (IntAct/BioGRID) [PMID 32707033]; CAPZA1 (IntAct/BioGRID) [PMID 32707033]; CCDC88A (IntAct/BioGRID) [PMID 27173435]; CDH1 (BioGRID) [PMID 25468996]; CFTR (IntAct) [PMID 36012204]; CLTA (BioGRID) [PMID 34079125]; CLTB (IntAct/BioGRID) [PMID 26496610, 34079125]; CLTC (IntAct/BioGRID) [PMID 26496610].
AAK1 interacts with CTTN (IntAct) [PMID 28877994]; DCAF15 (BioGRID) [PMID 31452512]; DCTN2 (IntAct/BioGRID) [PMID 32707033]; DVL2 (BioGRID) [PMID 36398662]; DVL3 (IntAct/BioGRID) [PMID 27173435]; DYNC1H1 (IntAct/BioGRID) [PMID 32707033]; DYNLT1 (BioGRID) [PMID 26638075]; ERP44 (BioGRID) [PMID 36736316]; ESR1 (IntAct/BioGRID) [PMID 31527615]; EXOC2 (IntAct/BioGRID) [PMID 32707033]; EYA4 (IntAct/BioGRID) [PMID 27173435]; GABARAPL2 (IntAct) [PMID 20562859]; GAK (IntAct/BioGRID) [PMID 26496610]; GBF1 (BioGRID) [PMID 31519766]; GEMIN7 (IntAct/BioGRID) [PMID 32707033]; GTSE1 (IntAct/BioGRID) [PMID 26496610]; GYS1 (IntAct/BioGRID) [PMID 32707033]; HNRNPL (BioGRID) [PMID 28611215]; HOOK3 (BioGRID) [PMID 28718761]; HSPA1A (BioGRID) [PMID 32687490]; HSPA1B (BioGRID) [PMID 32687490]; HSPA5 (IntAct/BioGRID) [PMID 26496610, 36736316]; HSPA7 (BioGRID) [PMID 32687490]; IL17RB (BioGRID) [PMID 33658352]; IMPDH2 (BioGRID) [PMID 34079125].
AAK1 interacts with INS (BioGRID) [PMID 32457219]; LUZP1 (IntAct/BioGRID) [PMID 27173435]; MAPT (BioGRID) [PMID 36634849]; MRPL2 (IntAct/BioGRID) [PMID 32707033]; MYC (BioGRID) [PMID 29467282]; NAA40 (BioGRID) [PMID 33916271]; NAPA (IntAct) [PMID 28877994]; NAPG (IntAct) [PMID 28877994]; NDUFA12 (BioGRID) [PMID 36736316]; NECAP2 (BioGRID) [PMID 35271311]; NHLRC2 (BioGRID) [PMID 30397336]; NTRK1 (BioGRID) [PMID 25921289]; NUMB (BioGRID) [PMID 36736316]; NUP88 (IntAct/BioGRID) [PMID 27173435]; PDHX (IntAct/BioGRID) [PMID 32707033]; PFN1 (BioGRID) [PMID 34079125]; PHGDH (IntAct) [PMID 28877994]; PLEC (IntAct/BioGRID) [PMID 27173435, 36736316]; PLEKHA7 (IntAct) [PMID 28877994]; PML (BioGRID) [PMID 34795231]; PPIP5K2 (IntAct/BioGRID) [PMID 27173435]; PPP1CA (BioGRID) [PMID 36736316]; PPP1CB (IntAct/BioGRID) [PMID 26496610]; PPP1CC (BioGRID) [PMID 36736316]; PPP1R2 (BioGRID) [PMID 36736316].
AAK1 interacts with PPP1R2B (BioGRID) [PMID 36736316]; PRNP (IntAct/BioGRID) [PMID 29791485]; PRPH (BioGRID) [PMID 34079125]; PSMD4 (IntAct/BioGRID) [PMID 32707033]; PSMD7 (IntAct/BioGRID) [PMID 32707033]; QSER1 (IntAct/BioGRID) [PMID 27173435]; RACK1 (IntAct/BioGRID) [PMID 32707033]; RAF1 (BioGRID) [PMID 36244648]; RALBP1 (IntAct/BioGRID) [PMID 28514442, 33961781, 35271311, 36736316]; RBM12 (BioGRID) [PMID 35271311]; REPS1 (IntAct/BioGRID) [PMID 28514442, 33961781, 36736316]; REPS2 (BioGRID) [PMID 36736316]; RPN1 (IntAct) [PMID 28877994]; RPRD1B (IntAct) [PMID 28877994]; RPSA (IntAct) [PMID 28877994]; RRBP1 (IntAct) [PMID 28877994]; RSPRY1 (IntAct) [PMID 28877994]; RUNDC3A (IntAct/BioGRID) [PMID 28514442, 33961781, 36736316]; RYBP (IntAct) [PMID 34316702]; SAFB (IntAct) [PMID 28877994]; SDC4 (IntAct) [PMID 28877994]; SEC13 (IntAct) [PMID 28877994]; SEC23A (IntAct) [PMID 28877994]; SEC23B (IntAct) [PMID 28877994]; SEC24B (IntAct/BioGRID) [PMID 27173435].
AAK1 interacts with SEC24C (IntAct) [PMID 28877994]; SEH1L (IntAct) [PMID 28877994]; SEMA7A (IntAct) [PMID 28877994]; SEPHS1 (IntAct) [PMID 28877994]; SEPTIN2 (IntAct) [PMID 28877994]; SEPTIN7 (IntAct) [PMID 28877994]; SERPINH1 (IntAct) [PMID 28877994]; SET (IntAct) [PMID 28877994]; SETD1A (IntAct) [PMID 28877994]; SF1 (IntAct) [PMID 28877994]; SFN (IntAct/BioGRID) [PMID 36931259]; SFPQ (IntAct) [PMID 28877994]; SGF29 (IntAct) [PMID 28877994]; SGTA (IntAct) [PMID 28877994]; SH3GL1 (IntAct) [PMID 28877994]; SH3KBP1 (IntAct) [PMID 28877994]; SHKBP1 (IntAct) [PMID 28877994]; SIPA1L3 (IntAct) [PMID 28877994]; SLBP (IntAct) [PMID 28877994]; SMN1 (IntAct) [PMID 28877994]; SMN2 (IntAct) [PMID 28877994]; SMTN (IntAct) [PMID 28877994]; SNCA (BioGRID) [PMID 36634849]; SNRNP70 (IntAct) [PMID 28877994]; SNW1 (IntAct) [PMID 28877994].
AAK1 interacts with SNX9 (IntAct) [PMID 28877994]; SORBS1 (IntAct) [PMID 28877994]; SORBS2 (IntAct) [PMID 28877994]; SPINT1 (IntAct) [PMID 28877994]; SPTAN1 (IntAct) [PMID 28877994]; SPTBN1 (IntAct) [PMID 28877994]; SQSTM1 (IntAct) [PMID 28877994]; SRC (IntAct) [PMID 28877994]; SRRM2 (IntAct) [PMID 28877994]; SRRT (IntAct) [PMID 28877994]; SSR1 (IntAct) [PMID 28877994]; STAU1 (BioGRID) [PMID 36232890]; STOML2 (IntAct) [PMID 28877994]; STON2 (IntAct/BioGRID) [PMID 28877994, 36736316]; TCTE1 (IntAct) [PMID 26638075]; TIPARP (BioGRID) [PMID 35439318]; TPP2 (IntAct/BioGRID) [PMID 32707033]; TRIM67 (BioGRID) [PMID 36215168]; UBE2D2 (IntAct/BioGRID) [PMID 27173435]; URGCP (IntAct/BioGRID) [PMID 27173435]; UTP25 (BioGRID) [PMID 33961781, 36736316]; VASP (BioGRID) [PMID 34079125]; VIM (BioGRID) [PMID 34079125]; VIRMA (BioGRID) [PMID 29507755]; WNK1 (IntAct/BioGRID) [PMID 27173435, 32707033].
AAK1 interacts with WNK2 (IntAct/BioGRID) [PMID 32707033]; XPO1 (BioGRID) [PMID 26673895]; YWHAB (IntAct/BioGRID) [PMID 36931259]; YWHAE (IntAct/BioGRID) [PMID 36931259]; YWHAG (IntAct/BioGRID) [PMID 36931259]; YWHAH (IntAct/BioGRID) [PMID 36931259]; YWHAQ (IntAct/BioGRID) [PMID 36931259]; YWHAZ (IntAct/BioGRID) [PMID 36931259]; ZRANB1 (BioGRID) [PMID 35944360]; ZYX (BioGRID) [PMID 34079125, 36736316].